positive regulation of T cell extravasation
Rattus norvegicus, Gene Ontology annotations

Any process that activates or increases the frequency, rate or extent of T cell extravasation.

Identifier: GO:2000409
Synonyms: positive regulation of T lymphocyte extravasation; positive regulation of T-cell extravasation; positive regulation of T-lymphocyte extravasation
Parent terms: is a positive regulation of cellular extravasation; is a positive regulation of T cell migration; is a regulation of T cell extravasation
Regulates: positively regulates T cell extravasation
Child terms with annotated genes: positive regulation of CD8-positive, alpha-beta T cell extravasation (2)
Aspect: biological process
Evidence codes: ISO sequence orthology

Genes annotated directly (2):
- Cd99l2 (CD99 molecule-like 2): acts upstream of or within, ISO
- Med23 (mediator complex subunit 23): acts upstream of or within, ISO

Further genes annotated to more specific terms (2):
Ccr2, Fadd
